Organism: Macaca mulatta
Source: Gene Ontology annotations
Aspect: biological process
Evidence codes: IEA electronic annotation

Genes annotated directly (3):
- ACD (ACD shelterin complex subunit and telomerase recruitment factor): involved in, IEA
- POT1 (protection of telomeres 1): involved in, IEA
- TINF2 (TERF1 interacting nuclear factor 2): involved in, IEA

Further genes annotated to more specific terms (1):
WRAP53

GO term: telomere assembly
A cellular process that results in the aggregation, arrangement and bonding together of a set of components to form a telomere at a non-telomeric double-stranded DNA end. A telomere is a terminal region of a linear chromosome that includes telomeric DNA repeats and associated proteins.
Identifier: GO:0032202
Synonyms: telomere formation
Parent terms: is a cellular component assembly; is a telomere organization
Child terms with annotated genes: telomere formation via telomerase (1)
